GO term: cardioblast differentiation
Species: Sus scrofa
Database: Gene Ontology annotations
Description: The process in which a relatively unspecialized mesodermal cell acquires the specialized structural and/or functional features of a cardioblast. A cardioblast is a cardiac precursor cell. It is a cell that has been committed to a cardiac fate, but will undergo more cell division rather than terminally differentiating.
Identifier: GO:0010002
Synonyms: cardiac precursor cell differentiation; cardioblast cell differentiation
Parent terms: is a cardiocyte differentiation; is a stem cell differentiation
Child terms with annotated genes: cardiac muscle cell myoblast differentiation (5)
Aspect: biological process
Evidence codes: IEA electronic annotation; ISS sequence or structural similarity

Genes annotated directly (2):
- ECE2 (endothelin converting enzyme 2): involved in, IEA
- TGFB2 (transforming growth factor beta 2): involved in, ISS

Further genes annotated to more specific terms (5):
- F1RTW1
- GREM1 (gremlin 1, DAN family BMP antagonist)
- MYOCD (myocardin)
- NOTCH1 (notch receptor 1)
- SRF (serum response factor)
